Compound: PD182678
Species: Homo sapiens
Database: Probes & Drugs

Targets (16):
- GABRA1 (gamma-aminobutyric acid type A receptor subunit alpha1): biochemical pActivity 5.96
- GABRA2 (gamma-aminobutyric acid type A receptor subunit alpha2): biochemical pActivity 5.96
- GABRA3 (gamma-aminobutyric acid type A receptor subunit alpha3): biochemical pActivity 5.96
- GABRA4 (gamma-aminobutyric acid type A receptor subunit alpha4): biochemical pActivity 5.96
- GABRA5 (gamma-aminobutyric acid type A receptor subunit alpha5): biochemical pActivity 5.96
- GABRA6 (gamma-aminobutyric acid type A receptor subunit alpha6): biochemical pActivity 5.96
- GABRB1 (gamma-aminobutyric acid type A receptor subunit beta1): biochemical pActivity 5.96
- GABRB2 (gamma-aminobutyric acid type A receptor subunit beta2): biochemical pActivity 5.96
- GABRB3 (gamma-aminobutyric acid type A receptor subunit beta3): biochemical pActivity 5.96
- GABRD (gamma-aminobutyric acid type A receptor subunit delta): biochemical pActivity 5.96
- GABRE (gamma-aminobutyric acid type A receptor subunit epsilon): biochemical pActivity 5.96
- GABRG1 (gamma-aminobutyric acid type A receptor subunit gamma1): biochemical pActivity 5.96
- GABRG2 (gamma-aminobutyric acid type A receptor subunit gamma2): biochemical pActivity 5.96
- GABRG3 (gamma-aminobutyric acid type A receptor subunit gamma3): biochemical pActivity 5.96
- GABRP (gamma-aminobutyric acid type A receptor subunit pi): biochemical pActivity 5.96
- GABRQ (gamma-aminobutyric acid type A receptor subunit theta): biochemical pActivity 5.96
